Organism: Macaca mulatta
Source: Gene Ontology annotations
Aspect: biological process
Further genes annotated only to more specific terms: 498
Evidence codes: IBA biological aspect of ancestor; IEA electronic annotation

Genes annotated directly (6):
- ARRB1 (arrestin beta 1): involved in, IBA
- SAG (S-antigen visual arrestin): involved in, IBA
- BBS4 (Bardet-Biedl syndrome 4): involved in, IEA
- TTC8 (tetratricopeptide repeat domain 8): involved in, IEA
- NXNL2 (nucleoredoxin like 2): involved in, IEA
- ARR3 (arrestin 3): involved in, IBA

GO term: sensory perception
The series of events required for an organism to receive a sensory stimulus, convert it to a molecular signal, and recognize and characterize the signal. This is a neurological process.
Identifier: GO:0007600
Parent terms: is a nervous system process
Child terms with annotated genes: sensory perception of chemical stimulus (301); proprioception (1); sensory perception of pain (35); sensory processing (2); detection of stimulus involved in sensory perception (311); sensory perception of temperature stimulus (11); sensory perception of light stimulus (93); sensory perception of mechanical stimulus (83); equilibrioception (6); sensory perception of itch (8)
